Organism: Homo sapiens
Source: Rat Genome Database disease ontology annotations
Evidence codes: IAGP association of genotype and phenotype

Genes annotated directly (1):
- THG1L (tRNA-histidine guanylyltransferase 1 like): IAGP from OMIM; IAGP from ClinVar PMID:25741868

Disease: autosomal recessive spinocerebellar ataxia 28
An autosomal recessive cerebellar ataxia characterized by onset in early childhood of mildly delayed motor development, gait ataxia, incoordination of fine motor movements, and dysarthria that has material basis in homozygous mutation in the THG1L gene on chromosome 5q33.
Identifier: DOID:0070409
Synonyms: SCAR28; THG1L-RELATED DISORDER
Parent terms: is a autosomal recessive cerebellar ataxia
